Organism: Homo sapiens
Source: Harmonizome dataset DGIdb Drug Targets 2026
Set type: drug
Association: protein-drug associations by data aggregation and curation
Measurement: association by data aggregation

Genes (7):
- MAPK9 (mitogen-activated protein kinase 9)
- MAPK8 (mitogen-activated protein kinase 8)
- PRKD2 (protein kinase D2)
- RPS6KB1 (ribosomal protein S6 kinase B1)
- MAPK10 (mitogen-activated protein kinase 10)
- CDK2 (cyclin dependent kinase 2)
- MAPK1 (mitogen-activated protein kinase 1)

Set: JNK INHIBITOR VIII
Link: https://dgidb.org/results?searchType=drug&searchTerms=JNK INHIBITOR VIII
